# glucosylceramide catabolic process (GO:0006680)

Organism: Mus musculus
Source: miEAA, GO Annotations indirect mature

microRNAs (3):
mmu-miR-24-3p, mmu-let-7b-5p, mmu-miR-15a-5p
